# negative regulation of gliogenesis

Organism: Homo sapiens
Source: Gene Ontology annotations
Aspect: biological process
Evidence codes: IEA electronic annotation

Any process that stops, prevents, or reduces the frequency, rate or extent of gliogenesis, the formation of mature glia.

Genes annotated directly (2):
- ATOH1 (atonal bHLH transcription factor 1): involved in, IEA
- PITX3 (paired like homeodomain 3): involved in, IEA

Further genes annotated to more specific terms (32):
ABCC8, ASCL2, CERS2, CNTF, CNTFR, DAAM2, DICER1, DRD3, DUSP10, F2, GDPD2, HES1, HES5, IDH2, LDLR, MBD1, MIR146A, MIR181B1, MIR181C, NEGR1, NF1, NOG, NOTCH1, NR1D1, RNF10,
SIRT2, SKI, SOX10, SOX11, TMEM98, TREM2, TSPO

Identifier: GO:0014014
Synonyms: down regulation of gliogenesis; down-regulation of gliogenesis; downregulation of gliogenesis
Parent terms: is a regulation of gliogenesis; is a negative regulation of neurogenesis
Regulates: negatively regulates gliogenesis
Child terms with annotated genes: negative regulation of glial cell differentiation (16); negative regulation of glial cell proliferation (14); negative regulation of oligodendrocyte progenitor proliferation (4)
